# PD226940

Organism: Homo sapiens
Source: Probes & Drugs

Targets (5):
- ALDH1A1 (aldehyde dehydrogenase 1 family member A1): biochemical pActivity 4.75
- FTL (ferritin light chain): biochemical pActivity 4.65
- KMT2A (lysine methyltransferase 2A): biochemical pActivity 4.6
- MAPT (microtubule associated protein tau): biochemical pActivity 4.6
- MEN1 (menin 1): biochemical pActivity 4.6
